GO term: lung morphogenesis
Species: Rattus norvegicus
Database: Gene Ontology annotations
Description: The process in which the anatomical structures of the lung are generated and organized.
Identifier: GO:0060425
Parent terms: is a animal organ morphogenesis; part of lung development
Child terms with annotated genes: epithelial tube branching involved in lung morphogenesis (35); left lung morphogenesis (3); right lung morphogenesis (1); lung lobe morphogenesis (8); epithelial cell proliferation involved in lung morphogenesis (3)
Aspect: biological process
Evidence codes: IEA electronic annotation; ISO sequence orthology; ISS sequence or structural similarity

Genes annotated directly (2):
- Sox11 (SRY-box transcription factor 11): involved in, ISS; IEA; ISO
- Tcf21 (transcription factor 21): acts upstream of or within, ISO | involved in, ISS

Genes annotated directly: acts upstream of or within, ISO (26):
- Ap3b1 (adaptor related protein complex 3 subunit beta 1)
- Bmp4 (bone morphogenetic protein 4)
- Col6a1 (collagen type VI alpha 1 chain)
- Dspp (dentin sialophosphoprotein)
- Fgf10 (fibroblast growth factor 10)
- Fgf8 (fibroblast growth factor 8)
- Foxa1 (forkhead box A1)
- Foxf1 (forkhead box F1)
- Hipk2 (homeodomain interacting protein kinase 2)
- Hmga1 (high mobility group AT-hook 1)
- Hps1 (HPS1, biogenesis of lysosomal organelles complex 3 subunit 1)
- Id1 (inhibitor of DNA binding 1)
- Map2k1 (mitogen activated protein kinase kinase 1)
- Map2k2 (mitogen activated protein kinase kinase 2)
- Mapk1 (mitogen activated protein kinase 1)
- Mapk3 (mitogen activated protein kinase 3)
- Mapk8ip3 (mitogen-activated protein kinase 8 interacting protein 3)
- Nog (noggin)
- Plod3 (procollagen-lysine, 2-oxoglutarate 5-dioxygenase 3)
- Rpl13a (ribosomal protein L13A)
- Shh (sonic hedgehog signaling molecule)
- Spry2 (sprouty RTK signaling antagonist 2)
- Srf (serum response factor)
- Stk40 (serine/threonine kinase 40)
- Tgfbr2 (transforming growth factor, beta receptor 2)
- Wnt7b (Wnt family member 7B)

Further genes annotated to more specific terms (36):
Ext1, Hhip, Lama1, Tbx2, Cfc1, Dlg5, Nodal, Pitx2, Yap1, Kras, Sox2, Vangl2, Ctnnb1, Dag1, Grhl2, Celsr1, Rspo2, Ctsh, Igf1, Hoxa5, Foxa2, Hmga2, Tmem67, Tmtc3, Nkx2-1,
Tnc, Spry1, Fgfr2, Rdh10, Esrp1, Hhex, Lif, Gata4, Esrp2, Sox9, Ctsz
